Organism: Rattus norvegicus
Source: Gene Ontology annotations
Aspect: molecular function
Evidence codes: IBA biological aspect of ancestor; IDA direct assay; IEA electronic annotation; IMP mutant phenotype; ISO sequence orthology; ISS sequence or structural similarity; TAS traceable author statement

Genes annotated directly (13):
- Gpr88 (G-protein coupled receptor 88): enables, ISS; ISO
- Kif18b (kinesin family member 18B): enables, IEA; ISO
- Kif1c (kinesin family member 1C): enables, TAS PMID:9427518
- LOC102551071 (myosin light polypeptide 6-like): enables, TAS PMID:2304459
- Myh11 (myosin heavy chain 11): enables, IEA; ISO
- Myl3 (myosin light chain 3): enables, IDA PMID:14659803; IBA
- Myl6 (myosin light chain 6): enables, TAS PMID:2304459
- Myl6l2 (myosin light chain 6 like 2): enables, TAS PMID:2304459
- Myo5a (myosin VA): enables, IMP PMID:16190983; IEA; ISO
- Myo6 (myosin VI): enables, IEA; ISO
- Myo7a (myosin VIIA): enables, IDA PMID:12466270; IEA
- Pin1 (peptidylprolyl cis/trans isomerase, NIMA-interacting 1): enables, ISO
- Slc26a5 (solute carrier family 26 member 5): enables, TAS PMID:11867734

Genes annotated directly: enables, IEA (62):
Cenpe, Kif11, Kif12, Kif13a, Kif13b, Kif14, Kif15, Kif16b, Kif17, Kif18a, Kif19, Kif19b, Kif20a, Kif20b, Kif21a, Kif23, Kif24, Kif26a, Kif26b, Kif3a, Kif3b, Kif4a, Kif6, Kif7, Kif9,
Kifc2, Kifc3, Myh1, Myh10, Myh13, Myh14, Myh15, Myh2, Myh3, Myh4, Myh6, Myh7, Myh7b, Myh9, Myo10, Myo15a, Myo15b, Myo16, Myo18a, Myo18b, Myo19, Myo1a, Myo1b, Myo1c, Myo1d,
Myo1e, Myo1f, Myo1g, Myo1h, Myo3a, Myo3b, Myo5b, Myo5c, Myo7b, Myo9a, Myo9b, Stard9

Further genes annotated to more specific terms (39):
Actc1, Dnah1, Dnah10, Dnah11, Dnah12, Dnah14, Dnah17, Dnah2, Dnah3, Dnah5, Dnah6, Dnah7, Dnah8, Dnah9, Dnai2, Dnhd1, Dync1h1, Dync1i1, Dync2h1, Kif1a, Kif1b, Kif21b, Kif22, Kif27, Kif28,
Kif2a, Kif2b, Kif2c, Kif3c, Kif5a, Kif5b, Kif5c, Kifc1, Klc3, Myh8, Myl1, Myl1_v1, Myl6bl1, Tnnt2

GO term: cytoskeletal motor activity
Generation of force resulting in movement, for example along a microfilament or microtubule, or in torque resulting in membrane scission or rotation of a flagellum. The energy required is obtained either from the hydrolysis of a nucleoside triphosphate or by an electrochemical proton gradient (proton-motive force).
Identifier: GO:0003774
Parent terms: is a molecular_function
Child terms with annotated genes: microfilament motor activity (41); microtubule motor activity (62)
